Set: ATTENTION DEFICIT HYPERACTIVITY DISORDER
Species: Homo sapiens
Database: Enrichr library GWAS Catalog 2025
Set type: genes mapped to variants associated with a trait
Resource: https://www.ebi.ac.uk/gwas

Genes (94):
CRYGC IFNAR2 AK8 GRM5 CXCR4 EMP2 FEZF1 SPATA7 CLYBL MAN2A2 CHMP7 CFAP43 CREB5 GRIK4 UGT1A9 LRRC7 DUSP6 CDH13 CADPS2 REEP5 PCDH7 ZNF544 FERMT3 BMPR1B DPH6
DLC1 SLC9A9 STIP1 MEF2C GPC6 SEMA6D MAP1B PTPRF MOBP MMP24 FBXL16 ELOC TRIM51 ASTN2 FBN3 TMX3 PI4K2B ARNT2 PARD3B KPNA4 SEMA3A ATP2C2 LOXL2 TNFRSF10D TRPT1
PRAG1 OXER1 RANBP2 ELOVL6 ITGAE DNM1 SPAG16 CSRNP3 OCA2 SV2C MLIP NAPRT SORCS3 FOXP1 NT5DC3 FGF3 ZNF488 ARL14 PPM1F BCL11A TLL2 ITGA1 SOX5 TFEB FHIT
DENND5B UPF1 TNR TNFRSF10A RSPH3 ARSB SPDYE4 MYT1L CEP112 UNC5B EREG CSMD2 ANO3 ST3GAL3 FOXP2 NUCLEOLIN ITGA11 SUPT3H HAS3
